Transcription factor: GATA4 (GATA binding protein 4)
Species: Homo sapiens
Database: ChEA3 tissue library, breast
Content: genes co-expressed with the factor in samples of this tissue

Co-expressed genes (300):
ETNK2, HSPB8, PRSS29P, F12, IL20, MOCS2, ITPK1, APOC4, PPP2R2C, PDZK1, TMEM82, CRYAA, ASB13, CH507-152C13.3, CT45A10, CFHR3, HAL, UGT1A3, PKLR, AMBP, ASCL1, HRG, RP11-514P8.7, MAT1A, FKBP4,
GCGR, ABCB4, PTP4A1, HAO2, SDS, CENPBD1P, ALDOB, C3P1, FRG1FP, RIDA, INHBC, PAH, MBL2, APCS, TFR2, CFHR5, HGFAC, SLC22A7, GATA5, UBE2T, PRAP1, APOA1, C8A, ITIH2, C8B,
APOB, ALB, MTND4P20, VTN, APOC3, AHSG, GC, APOA5, SERPINC1, HSD17B6, SLCO1B1, TTR, APOH, HABP2, SRD5A2, F13B, RP4-608O15.3, RP11-468N14.3, CYP2E1, UGT2B10, CYP3A4, CPB2, CFHR2, F11, FGA,
BAAT, AFM, CYP2C18, CFHR4, SLC2A2, KNG1, HAO1, RTP3, KLKB1, CYP1A2, UGT1A4, CYP4A11, ADH1A, C9, FGL1, ANGPTL3, GSTA2, CYP2C8, PLG, AGXT, APOA4, FETUB, SLC6A1, RP11-545A16.3, UGT1A9,
F2, UGT2B7, RP11-776A13.2, SERPIND1, FABP1, KHK, FTCD, PPP1R3G, SLC22A1, ITIH1, SERPINA7, MTTP, ITIH4, SLC25A47, C4BPA, G6PC1, OTC, ASPDH, ACOT12, NR1H4, IGFALS, MPP2, PROC, SARDH, GBA3,
CPN1, OGDHL, ADH6, RP11-197B12.1, DPYS, PIPOX, ITIH3, AKR1C4, SLC17A1, GDF2, APOF, F10, BHMT, SORD2P, DMGDH, RP1-81D8.4, NHERF1, C6, CYP4A22, C5, AADAC, FGG, F9, PLGLA, LYSET,
SLC38A4, CREB3L3, CYP2C9, AC254560.1, EHHADH, FGB, HPX, TM4SF5, ASGR2, HJV, ADH1C, OR5C1, RMI2, HP, APOA2, SERPINA11, ETNPPL, TMEM229B, TMEM132E, SLC10A1, SHBG, A1CF, NDUFB10, CYP2A13, CFHR1,
APOC4-APOC2, MYRIP, SERPINF2, CYP2D6, BOLA2P3, PON1, SLC38A3, ABCG8, NCBP2, LYPLA2P3, PCK1, PLGLB2, ADH4, DAO, TMEM183A, SEMA4G, AP005242.1, RP11-294C11.11, FAM3B, OR13Z2P, RFC2, TMEM106C, PKIB, RP11-407N17.3, TEKT5,
TSPYL5, TSEN15, CYP8B1, SPDYE14, ORM1, CRCP, AC018641.7, MAP2K6, FDFT1, TROAP, ACSM5, SULT2A1, SALL1, FYTTD1P1, OIT3, TDO2, GNMT, CIAO2A, CCDC110, GYS2, OLFM1, SLC6A12, CLPSL2, TTC39A, ATP5MC2,
DARS2, ACMSD, LAPTM4B, HES5, SLC17A2, TAF11, CTD-2269E23.4, TPTE2P6, KRT19P4, NKX2-2, GRID2, MOGAT2, TIMCC, CENPH, FKBP3, PROZ, NGRN, CNDP1, ZNF511-PRAP1, OR11H7, AC093716.1, DPY30, IGHVII-43-1D, NKAIN1, RP11-83M16.4,
TDH, PRR13, SERPINA4, TTPA, CASP7, APOM, LAMTOR4, OOEP, ZNF664, KCNH3, SNRNP25, RP11-400G3.5, KNSTRN, RP11-676B18.2, ACTG1P3, MOAP1, SAP130, CTD-2342I9.1, CTD-2108O9.4, LMO1, IFI27, TUBG1, CHST13, NHP2, ANGPTL6,
TMEM177, RP5-905H7.10, TMPOP2, BMP10, SGK2, DBF4, LSM12, RP3-344J20.3, RP11-403I13.10, DTNBP1, RP11-70K10.2, RP1-263J7.2, SAYSD1, CYP4F2, A1BG, RP11-592H6.3, RP4-555N2.4, OR2J1, LYPD6B, EEF1GP3, FAM166AP6, COPS6, AC009963.3, UGT2B15, TNNI3
